chemical compound accumulation: increased (magnesium(2+))
Saccharomyces cerevisiae S288C, Saccharomyces Genome Database phenotype annotations

Parent terms: is a chemical compound accumulation: increased

Genes whose perturbation gives this phenotype (3):
- MFM1 (Mfm1p): overexpression, classical genetics, increased mitochondrial Mg(2+) accumulation PMID:11254124
- MNR2 (putative Mg(2+) transporter MNR2): null, classical genetics, magnesium-replete conditions PMID:19720860
- MME1 (Mme1p): null, classical genetics, mitochondrial Mg2+ concentration is increased PMID:25585246
